Gene list: SCGB2A2
Species: Homo sapiens
Database: Enrichr library BioPlex 2017
Set type: proteins that physically interact with the named protein or belong to its complex
Resource: http://bioplex.hms.harvard.edu/

Genes (73):
ARSK, B4GALNT3, CEMIP2, CHPF2, CHST10, CHST3, CHSY1, CHSY3, CNTNAP3, COL14A1, CRLF1, DNAJC1, ECEL1, EOGT, EPHB4, ERN1, ERO1B, EXT1, FGFR4, FLT1, FSTL1, GCNT1, GDF11, GLB1L, GLG1,
GNPAT, GPC3, GPC4, GXYLT2, HPSE, IDUA, ITGA4, LAMA3, LAMA5, LAMB2, LARGE1, LARGE2, LOXL2, LPCAT4, LRIG1, MAN1A2, MAN2A1, MGAT5, NAGLU, NDST2, NXPE3, ODZ3, P3H3, PCOLCE2, PLXNA3,
POMGNT2, PPP1R9A, PRSS23, PTGES2, PTPRG, PTRH2, PXDN, SCCPDH, SELENON, SEMA3C, SEMA4D, SERPINE2, SLC25A17, SLC25A4, SLC27A2, ST8SIA4, TARBP1, TCTN1, TMEM59L, TPST1, TTC17, UGT8, XYLT2
